Organism: Mus musculus (genes given as human orthologs)
Source: Harmonizome dataset MPO Gene-Phenotype Associations
Set type: phenotype
Association: gene-phenotype associations from phenotyping studies of knockout mice
Measurement: association by various assays depending on phenotype

Genes (47):
- TERC (telomerase RNA component)
- CAV1 (caveolin 1)
- ZFPM2 (zinc finger protein, FOG family member 2)
- HAND2 (heart and neural crest derivatives expressed 2)
- MYCN (MYCN proto-oncogene, bHLH transcription factor)
- EPAS1 (endothelial PAS domain protein 1)
- PAX3 (paired box 3)
- TIMP3 (TIMP metallopeptidase inhibitor 3)
- TCAP (titin-cap)
- CACNA1C (calcium voltage-gated channel subunit alpha1 C)
- MYH10 (myosin heavy chain 10)
- IDUA (alpha-L-iduronidase)
- IGF2R (insulin like growth factor 2 receptor)
- TFAP2B (transcription factor AP-2 beta)
- MGRN1 (mahogunin ring finger 1)
- PNPLA2 (patatin like domain 2, triacylglycerol lipase)
- HPGD (15-hydroxyprostaglandin dehydrogenase)
- NPR1 (natriuretic peptide receptor 1)
- KDR (kinase insert domain receptor)
- EPHA3 (EPH receptor A3)
- PPP1R13L (protein phosphatase 1 regulatory subunit 13 like)
- MYLK3 (myosin light chain kinase 3)
- MRTFB (myocardin related transcription factor B)
- PDGFB (platelet derived growth factor subunit B)
- MB (myoglobin)
- PTGER4 (prostaglandin E receptor 4)
- ATP2A2 (ATPase sarcoplasmic/endoplasmic reticulum Ca2+ transporting 2)
- MAP3K1 (mitogen-activated protein kinase kinase kinase 1)
- RB1CC1 (RB1 inducible coiled-coil 1)
- ACE2 (angiotensin converting enzyme 2)
- MIR22 (microRNA 22)
- TLL1 (tolloid like 1)
- ADIPOQ (adiponectin, C1Q and collagen domain containing)
- MYL2 (myosin light chain 2)
- RXRA (retinoid X receptor alpha)
- HEY2 (hes related family bHLH transcription factor with YRPW motif 2)
- MED30 (mediator complex subunit 30)
- XIAP (X-linked inhibitor of apoptosis)
- TNNI3 (troponin I3, cardiac type)
- PPARGC1A (PPARG coactivator 1 alpha)
- DES (desmin)
- FKBP1A (FKBP prolyl isomerase 1A)
- UBE4B (ubiquitination factor E4B)
- E2F3 (E2F transcription factor 3)
- KLF3 (KLF transcription factor 3)
- SOX9 (SRY-box transcription factor 9)
- DNM1L (dynamin 1L)

Set: congestive heart failure
A heart disease that is characterized by any structural or functional cardiac disorder that impairs the ability of the heart to fill with or pump a sufficient amount of blood throughout the body. (Human Disease Ontology, DOID_6000)
Link: http://www.informatics.jax.org/searches/Phat.cgi?id=MP:0006138
